Organism: Homo sapiens
Source: GenCC gene-disease validity submissions

Genes (1):
- CDH1 (cadherin 1): definitive (autosomal dominant, ClinGen) PMID:2009537 PMID:2070412; strong (autosomal dominant, Labcorp Genetics (formerly Invitae)) PMID:951596 PMID:7748170; definitive (autosomal dominant, G2P) PMID:12042667

Disease: CDH1-related diffuse gastric and lobular breast cancer syndrome
Identifier: MONDO:0100488
